precatalytic spliceosome
Xenopus tropicalis, Gene Ontology annotations

A spliceosomal complex that is formed by the recruitment of a preassembled U5-containing tri-snRNP to the prespliceosome. Although all 5 snRNPs are present, the precatalytic spliceosome is catalytically inactive. The precatalytic spliceosome includes many proteins in addition to those found in the associated snRNPs.

Identifier: GO:0071011
Parent terms: is a spliceosomal complex
Child terms with annotated genes: U2-type precatalytic spliceosome (3)
Aspect: cellular component
Evidence codes: IBA biological aspect of ancestor; IEA electronic annotation

Genes annotated directly (1):
- sf3b5 (splicing factor 3b subunit 5): part of, IEA; IBA

Genes annotated directly: part of, IBA (20):
phf5a, snu13, lsm3, snrpd1, wbp4, snrpe, snrpg, prpf38a, znf608, lsm2, prpf38b, rbmx2, snrpd2, sf3b2, prpf31, snrnp35, snrnp70, smu1, sf3b4, snrnp27
